interleukin-6 signaling pathway
Homo sapiens, Rat Genome Database Pathway Ontology annotations

Interleukin-6 signaling is involved in a wide range of biological processes such as immune regulation, inflammation, hematopoiesis and oncogenesis. A signal transducer common to all family members, gp130 activates Jak-Stat and Raf/Mek/Erk signaling pathways.

Identifier: PW:0000516
Synonyms: Il-6 signaling pathway
Parent terms: is a interleukin-6 family mediated signaling pathway; is a pro-inflammatory cytokine mediated pathway
Evidence codes: EXP inferred from experiment; IDA direct assay; IMP mutant phenotype; ISO sequence orthology; TAS traceable author statement

Genes annotated directly (14):
- ADAM10 (ADAM metallopeptidase domain 10): TAS PMID:21145125
- ADAM17 (ADAM metallopeptidase domain 17): TAS PMID:21145125; TAS PMID:22029668
- GRB2 (growth factor receptor bound protein 2): EXP from PID; TAS PMID:22029668
- IL6 (interleukin 6): EXP from PID; IMP PMID:28186964; TAS PMID:12773095; 3 more
- IL6R (interleukin 6 receptor): EXP from PID; TAS PMID:21881215; TAS PMID:22029668
- IL6ST (interleukin 6 cytokine family signal transducer): EXP from PID; TAS PMID:21881215; TAS PMID:22029668; 1 more
- JAK1 (Janus kinase 1): EXP from PID; TAS PMID:21881215
- JAK2 (Janus kinase 2): EXP from PID; TAS PMID:21881215
- PTPN11 (protein tyrosine phosphatase non-receptor type 11): EXP from PID; TAS PMID:22029668
- SOS1 (SOS Ras/Rac guanine nucleotide exchange factor 1): EXP from PID; IDA PMID:9815779; TAS PMID:22029668
- SOS2 (SOS Ras/Rho guanine nucleotide exchange factor 2): TAS PMID:22029668
- STAT1 (signal transducer and activator of transcription 1): EXP from PID; TAS PMID:21881215; TAS PMID:22029668
- STAT3 (signal transducer and activator of transcription 3): EXP from PID; TAS PMID:21881215; TAS PMID:22029668
- TYK2 (tyrosine kinase 2): EXP from PID; TAS PMID:21881215

Genes annotated directly: EXP from PID (34):
- A2M (alpha-2-macroglobulin)
- AKT1 (AKT serine/threonine kinase 1)
- CEBPB (CCAAT enhancer binding protein beta)
- CEBPD (CCAAT enhancer binding protein delta)
- CRP (C-reactive protein)
- FGG (fibrinogen gamma chain)
- FOS (Fos proto-oncogene, AP-1 transcription factor subunit)
- FOXO1 (forkhead box O1)
- GAB1 (GRB2 associated binding protein 1)
- GAB2 (GRB2 associated binding protein 2)
- HCK (HCK proto-oncogene, Src family tyrosine kinase)
- HSP90B1 (heat shock protein 90 beta family member 1)
- IRF1 (interferon regulatory factor 1)
- JUN (Jun proto-oncogene, AP-1 transcription factor subunit)
- JUNB (JunB proto-oncogene, AP-1 transcription factor subunit)
- LBP (lipopolysaccharide binding protein)
- LMO4 (LIM domain only 4)
- MAP2K4 (mitogen-activated protein kinase kinase 4)
- MAP2K6 (mitogen-activated protein kinase kinase 6)
- MAPK11 (mitogen-activated protein kinase 11)
- MAPK14 (mitogen-activated protein kinase 14)
- MCL1 (MCL1 apoptosis regulator, BCL2 family member)
- MITF (melanocyte inducing transcription factor)
- MYC (MYC proto-oncogene, bHLH transcription factor)
- PIAS1 (protein inhibitor of activated STAT 1)
- PIAS3 (protein inhibitor of activated STAT 3)
- PIK3CA (phosphatidylinositol-4,5-bisphosphate 3-kinase catalytic subunit alpha)
- PIK3R1 (phosphoinositide-3-kinase regulatory subunit 1)
- PRKCD (protein kinase C delta)
- RAC1 (Rac family small GTPase 1)
- SOCS3 (suppressor of cytokine signaling 3)
- TIMP1 (TIMP metallopeptidase inhibitor 1)
- TNFSF11 (TNF superfamily member 11)
- VAV1 (vav guanine nucleotide exchange factor 1)
